# TBP-class protein binding

Organism: Homo sapiens
Source: Harmonizome dataset GO Molecular Function Annotations 2025
Set type: molecular function
Association: gene-molecular function associations from curated gene annotations
Measurement: association by literature curation

Interacting selectively and non-covalently with a member of the class of TATA-binding proteins (TBP), including any of the TBP-related factors (TRFs). (Gene Ontology, GO_0017025)

Genes (21):
GTF2A1, RUVBL1, TAF1, GTF2B, AHR, NR3C2, HHEX, TAF1L, DR1, THRA, TAF13, ESR1, BRF2, RUVBL2, DRAP1, YEATS2, TAF12, GTF2A2, TAF11, NR3C1, TAF1B

Link: http://amigo.geneontology.org/amigo/term/GO:0017025
